GO term: negative regulation of supramolecular fiber organization
Species: Gallus gallus
Database: Gene Ontology annotations
Description: Any process that stops, prevents or reduces the frequency, rate or extent of fibril organization.
Identifier: GO:1902904
Parent terms: is a negative regulation of cellular component organization; is a regulation of supramolecular fiber organization
Regulates: negatively regulates supramolecular fiber organization
Child terms with annotated genes: negative regulation of microtubule depolymerization (18); negative regulation of actin filament depolymerization (29); negative regulation of actin filament polymerization (36); negative regulation of microtubule polymerization (6); negative regulation of actin filament bundle assembly (15); negative regulation of actin nucleation (5); negative regulation of sarcomere organization (1); negative regulation of amyloid fibril formation (6)
Aspect: biological process
Evidence codes: IEA electronic annotation

Genes annotated directly (1):
- HSPA8 (heat shock protein family A (Hsp70) member 8): involved in, IEA

Further genes annotated to more specific terms (88):
ADD1, ADD2, ADD3, APC, APC2, ARFGEF1, ARHGAP28, ARHGAP6, ARHGEF18, ARHGEF2, ATXN7, BMERB1, CAMSAP1, CAMSAP2, CAPG, CAPZA1, CAPZA2, CAPZA3, CAPZB, CAV3, CDH5, CGNL1, CIB1, CKAP2, CLASP1,
CLASP2, CLU, CORO1B, CRYAB, CTNNA2, DLC1, FGF13, FLII, GMFB, GSN, HDGFRP3, HIP1R, HSPB1, INPP5J, INPP5K, KANK1, KANK3, KANK4, LIMA1, LMOD1, LMOD2, LMOD3, LOC121107545, MAPRE1, MYOC,
NAV3, PAK2, PARK2, PFDN4, PFDN5, PFDN6, PHLDB2, PIK3R1, PLEKHH2, RAB40B, RHPN1, RHPN2, SCIN, SLIT2, SPTB, SPTBN1, SPTBN2, SSH1, SSH2, SSH3, STMN2, SVIL, SWAP70, TAOK1, TBCD,
TMOD1, TMOD2, TMOD3, TMOD4, TPX2, TTBK2, TUBB2B, TWF1, TWF2, VIL1, VILL, WASF2, WDR63
